# protein-glutamine gamma-glutamyltransferase activity

Organism: Gallus gallus
Source: Gene Ontology annotations
Aspect: molecular function
Evidence codes: IBA biological aspect of ancestor; IEA electronic annotation; ISS sequence or structural similarity

Catalysis of the reaction: L-glutaminyl-[protein] + L-lysyl-[protein] = [protein]-L-lysyl-N(6)-5-L-glutamyl-[protein] + NH4+. This reaction is the formation of the N6-(L-isoglutamyl)-L-lysine isopeptide, resulting in cross-linking polypeptide chains; the gamma-carboxamide groups of peptidyl-glutamine residues act as acyl donors, and the 6-amino-groups of peptidyl-lysine residues act as acceptors, to give intra- and intermolecular N6-(5-glutamyl)lysine cross-links.

Genes annotated directly (1):
- TGM2 (transglutaminase 2): enables, IEA; IBA; ISS

Genes annotated directly: enables, IEA; IBA (7):
TGM4, TGM6, EPB42, F13A1, LOC771136, LOC101749664, TGM3

Identifier: GO:0003810
Synonyms: fibrinoligase activity; TGase activity; transglutaminase activity
Parent terms: is a aminoacyltransferase activity; is a catalytic activity, acting on a protein
